# Pattern Recognition Receptor Signaling Pathway (GO:0002221)

Organism: Homo sapiens
Source: Enrichr library GO Biological Process 2026
Set type: genes annotated to a Gene Ontology biological process
Resource: http://www.geneontology.org/

Genes (72):
MEFV MAP3K7 LBP PYCARD TRAF6 INAVA FFAR2 FCN2 MAVS TLR4 CD14 YWHAE AIM2 TLR6 TRAF3IP3 FCN1 TLR2 CLEC4E TRIM25 MAPKAPK2 IFIH1 TICAM1 RIGI STING1 IRAK4
LRRC19 COLEC10 CLEC7A IRF7 CTSS NLRP3 CASP1 CGAS NLRC4 RNF144A TLR7 LY96 IRF3 TLR1 MBL2 TLR9 DDX3X TIFAB TLR8 DHX58 IPO5 PLCG2 MYD88 TIFA ALPK1
FCN3 IRAK2 NOD1 LACC1 TRAF2 BECN1 BCL10 SYK TLR10 TRAF3 NOD2 IRAK1 TLR5 TBK1 MASP1 TLR3 NLRP1 MAPKAPK3 NAIP MASP2 RPS6KA3 COLEC11
